Homarus gammarus: curated Gene Ontology annotations
Source: UniProt-GOA
Evidence codes: ISS sequence or structural similarity

arginine kinase activity (molecular function, GO:0004054)
- P14208 (Arginine kinase): enables, ISS
